Distal finger symphalangism
Homo sapiens, Human Phenotype Ontology gene annotations

The term distal symphalangism refers to a bony fusion of the distal and middle phalanges of the digits of the hand, in other words the distal interphalangeal joint (DIJ) is missing which can be seen either on x-rays or as an absence of the distal interphalangeal finger creases.

Identifier: HP:0001204
Synonyms: Distal symphalangism of hands; Fused outermost bones of hand; Symphalangism affecting the distal phalanges of the hand; Synostosis of distal phalanges; Terminal symphalangism
Parent terms: is a Finger symphalangism; is a Abnormal distal phalanx morphology of finger; is a Distal symphalangism
Child terms with annotated genes: Distal fifth finger symphalangism (1); Thumb symphalangism (3)

Genes with this phenotype in their diseases (4):
- BMPR1B (bone morphogenetic protein receptor type 1B): Brachydactyly type A1 (ORPHA:93388, occasional)
- GDF5 (growth differentiation factor 5): Brachydactyly type A1 (ORPHA:93388, occasional)
- IHH (Indian hedgehog signaling molecule): brachydactyly type A1 (OMIM:112500); Brachydactyly type A1 (ORPHA:93388, occasional)
- NOG (noggin): brachydactyly type B2 (OMIM:611377, 5/5); tarsal-carpal coalition syndrome (OMIM:186570, occasional); proximal symphalangism 1 (OMIM:185800, occasional)

Further genes annotated to more specific terms (4):
TFAP2B, UBAP2L, SF3B4, TOP2B
